mouthpart
Drosophila melanogaster, FlyBase phenotype annotations (phenotypic class, or the anatomical structure affected)

Structure that is part of the adult mouth. It includes the clypeus, labrum, lacinia (maxillary lobe) and labellum.

Identifier: FBbt:00004520
Parent terms: is a multicellular structure; part of adult external head
Child terms with annotated genes: proboscis (98)

Genes whose perturbation gives this phenotype (9):
- tsl (torso-like): tsl<hs.PS> (ectopic) PMID:8276237
- Lim1 (LIM homeobox 1): Lim1<R12.4> PMID:11076760; Lim1<R35.2> PMID:11076760; Lim1<R36.5> PMID:11076760
- fd (furled): fd<1>
- Phm (Peptidylglycine-alpha-hydroxylating monooxygenase): Phm<k07623> (increased number) PMID:10993678
- CrebA (Cyclic-AMP response element binding protein A): CrebA<wR23> (larval stage) PMID:32613751
- shi (shibire): shi<1> (embryonic stage, heat sensitive) PMID:2108067
- qs (quicksilver): qs<1> (larval stage) PMID:2116788
- hry (hairy): hry<hb.PP> (female) PMID:2124516
- lin (lines): lin<G1> PMID:9477325

Further genes annotated to more specific terms (96):
acj6, alka, Antp, aos, ash2, ato, br, Btk, Chi, chico, cnc, croc, Debcl, Dfd, Dipr, Dll, dpp, en, exd, exu, ey, fs(1)M3, fs(1)N, Galphao, Gr22e,
Gr22f, Gr32a, Gr33a, Gr39b, Gr59c, Gr5a, Gr64a, Gr8a, Gr98a, Gr9a, gustA, gustB, hbn, hh, hkb, hth, Ir25a, Ir51b, Ir56b, Ir67a, Ir76b, Ir7a, Ir7c, Ir7g, Ir94f,
Kap3, l(1)2Ae, l(1)adl16, lab, lz, Miox, mir-279, mxc, N, norpA, obk, Obp49a, omm, opa, Osi23, OtopLa, pb, Poxn, ppk28, qed, rde, rdgB, rn, sc, Scr,
skd, slp1, slpr, smo, ss, TfAP-2, tfd, tgo, tor, trk, Trl, TrpA1, trpl, trx, tsh, tta, tu(3)pb, Uba1, vvl, wg, Wnt6
